Organism: Homo sapiens
Source: miEAA, GO Annotations indirect mature

microRNAs (650):
hsa-let-7a-2-3p, hsa-let-7a-3p, hsa-let-7b-3p, hsa-let-7b-5p, hsa-let-7e-5p, hsa-let-7f-1-3p, hsa-let-7g-3p, hsa-let-7g-5p, hsa-let-7i-5p, hsa-miR-1-3p, hsa-miR-100-5p, hsa-miR-103a-3p, hsa-miR-106a-3p, hsa-miR-106a-5p, hsa-miR-106b-5p, hsa-miR-107, hsa-miR-10a-3p, hsa-miR-1179, hsa-miR-1183, hsa-miR-1200, hsa-miR-1205, hsa-miR-1207-3p, hsa-miR-122-3p, hsa-miR-1225-3p, hsa-miR-1227-5p,
hsa-miR-1228-3p, hsa-miR-1233-3p, hsa-miR-1236-3p, hsa-miR-1237-3p, hsa-miR-1245b-3p, hsa-miR-1247-3p, hsa-miR-1248, hsa-miR-125a-3p, hsa-miR-125b-5p, hsa-miR-127-3p, hsa-miR-127-5p, hsa-miR-1273h-5p, hsa-miR-1276, hsa-miR-1277-5p, hsa-miR-128-1-5p, hsa-miR-128-2-5p, hsa-miR-128-3p, hsa-miR-1281, hsa-miR-129-5p, hsa-miR-1292-5p, hsa-miR-1301-3p, hsa-miR-1301-5p, hsa-miR-1303, hsa-miR-1304-3p, hsa-miR-1304-5p,
hsa-miR-1305, hsa-miR-1307-3p, hsa-miR-130a-3p, hsa-miR-130a-5p, hsa-miR-130b-3p, hsa-miR-130b-5p, hsa-miR-132-3p, hsa-miR-133a-3p, hsa-miR-133a-5p, hsa-miR-133b, hsa-miR-135a-5p, hsa-miR-135b-5p, hsa-miR-138-5p, hsa-miR-139-3p, hsa-miR-139-5p, hsa-miR-140-3p, hsa-miR-141-5p, hsa-miR-142-3p, hsa-miR-143-3p, hsa-miR-1468-3p, hsa-miR-146a-5p, hsa-miR-148a-3p, hsa-miR-148b-3p, hsa-miR-149-3p, hsa-miR-149-5p,
hsa-miR-150-5p, hsa-miR-152-3p, hsa-miR-153-3p, hsa-miR-153-5p, hsa-miR-155-5p, hsa-miR-1587, hsa-miR-15a-5p, hsa-miR-15b-5p, hsa-miR-16-5p, hsa-miR-17-5p, hsa-miR-181a-5p, hsa-miR-181b-2-3p, hsa-miR-181b-3p, hsa-miR-181b-5p, hsa-miR-181d-5p, hsa-miR-1827, hsa-miR-183-3p, hsa-miR-185-3p, hsa-miR-186-3p, hsa-miR-186-5p, hsa-miR-187-5p, hsa-miR-18a-3p, hsa-miR-18b-5p, hsa-miR-1908-5p, hsa-miR-1909-3p,
hsa-miR-190a-3p, hsa-miR-190a-5p, hsa-miR-190b-5p, hsa-miR-191-3p, hsa-miR-1911-3p, hsa-miR-1913, hsa-miR-192-5p, hsa-miR-193a-3p, hsa-miR-193a-5p, hsa-miR-193b-3p, hsa-miR-193b-5p, hsa-miR-194-3p, hsa-miR-195-5p, hsa-miR-196a-5p, hsa-miR-1976, hsa-miR-199a-3p, hsa-miR-199b-5p, hsa-miR-19a-3p, hsa-miR-19b-3p, hsa-miR-200a-3p, hsa-miR-200a-5p, hsa-miR-200b-5p, hsa-miR-203a-5p, hsa-miR-203b-3p, hsa-miR-204-5p,
hsa-miR-205-3p, hsa-miR-205-5p, hsa-miR-20a-3p, hsa-miR-20a-5p, hsa-miR-20b-5p, hsa-miR-21-5p, hsa-miR-211-3p, hsa-miR-211-5p, hsa-miR-2110, hsa-miR-212-5p, hsa-miR-214-5p, hsa-miR-215-5p, hsa-miR-218-5p, hsa-miR-219a-1-3p, hsa-miR-219a-5p, hsa-miR-22-3p, hsa-miR-221-3p, hsa-miR-222-3p, hsa-miR-223-5p, hsa-miR-23a-3p, hsa-miR-23a-5p, hsa-miR-23b-3p, hsa-miR-23b-5p, hsa-miR-23c, hsa-miR-24-3p,
hsa-miR-2467-3p, hsa-miR-2467-5p, hsa-miR-25-5p, hsa-miR-26a-5p, hsa-miR-26b-5p, hsa-miR-27a-3p, hsa-miR-27b-3p, hsa-miR-28-5p, hsa-miR-296-3p, hsa-miR-297, hsa-miR-299-3p, hsa-miR-29a-3p, hsa-miR-29b-3p, hsa-miR-300, hsa-miR-302a-3p, hsa-miR-302a-5p, hsa-miR-302b-3p, hsa-miR-302b-5p, hsa-miR-302c-3p, hsa-miR-302c-5p, hsa-miR-302d-3p, hsa-miR-302d-5p, hsa-miR-302e, hsa-miR-302f, hsa-miR-3065-5p,
hsa-miR-30b-3p, hsa-miR-30c-1-3p, hsa-miR-30c-2-3p, hsa-miR-31-5p, hsa-miR-3119, hsa-miR-3121-3p, hsa-miR-3122, hsa-miR-3123, hsa-miR-3136-5p, hsa-miR-3138, hsa-miR-3147, hsa-miR-3148, hsa-miR-3151-3p, hsa-miR-3151-5p, hsa-miR-3152-3p, hsa-miR-3153, hsa-miR-3154, hsa-miR-3160-3p, hsa-miR-3174, hsa-miR-3175, hsa-miR-3177-5p, hsa-miR-3180, hsa-miR-3180-3p, hsa-miR-3183, hsa-miR-3185,
hsa-miR-3186-3p, hsa-miR-3187-3p, hsa-miR-3188, hsa-miR-3196, hsa-miR-3197, hsa-miR-32-3p, hsa-miR-320a-3p, hsa-miR-324-3p, hsa-miR-324-5p, hsa-miR-328-3p, hsa-miR-329-3p, hsa-miR-329-5p, hsa-miR-335-5p, hsa-miR-338-3p, hsa-miR-33a-5p, hsa-miR-340-5p, hsa-miR-342-5p, hsa-miR-34a-5p, hsa-miR-34c-5p, hsa-miR-3609, hsa-miR-361-5p, hsa-miR-3613-3p, hsa-miR-362-3p, hsa-miR-3620-5p, hsa-miR-3622a-3p,
hsa-miR-3622b-3p, hsa-miR-3661, hsa-miR-3670, hsa-miR-3677-5p, hsa-miR-3678-3p, hsa-miR-3680-3p, hsa-miR-3689a-3p, hsa-miR-3689b-3p, hsa-miR-3689c, hsa-miR-3689d, hsa-miR-369-3p, hsa-miR-371a-5p, hsa-miR-371b-5p, hsa-miR-372-3p, hsa-miR-372-5p, hsa-miR-373-3p, hsa-miR-373-5p, hsa-miR-374a-5p, hsa-miR-374b-3p, hsa-miR-374b-5p, hsa-miR-374c-3p, hsa-miR-374c-5p, hsa-miR-377-5p, hsa-miR-378a-3p, hsa-miR-381-3p,
hsa-miR-381-5p, hsa-miR-383-5p, hsa-miR-3913-5p, hsa-miR-3919, hsa-miR-3924, hsa-miR-3928-5p, hsa-miR-3929, hsa-miR-3941, hsa-miR-3942-3p, hsa-miR-3973, hsa-miR-3975, hsa-miR-410-3p, hsa-miR-421, hsa-miR-424-5p, hsa-miR-4252, hsa-miR-4255, hsa-miR-4260, hsa-miR-4265, hsa-miR-4269, hsa-miR-4271, hsa-miR-4273, hsa-miR-4275, hsa-miR-4277, hsa-miR-4282, hsa-miR-4283,
hsa-miR-4284, hsa-miR-4296, hsa-miR-4311, hsa-miR-4322, hsa-miR-4324, hsa-miR-4325, hsa-miR-4328, hsa-miR-433-5p, hsa-miR-4420, hsa-miR-4424, hsa-miR-4425, hsa-miR-4433a-3p, hsa-miR-4433b-3p, hsa-miR-4433b-5p, hsa-miR-4435, hsa-miR-4436a, hsa-miR-4439, hsa-miR-4446-5p, hsa-miR-4452, hsa-miR-4460, hsa-miR-4462, hsa-miR-4464, hsa-miR-4467, hsa-miR-4471, hsa-miR-4477a,
hsa-miR-4478, hsa-miR-4480, hsa-miR-4485-5p, hsa-miR-4487, hsa-miR-4489, hsa-miR-4492, hsa-miR-4498, hsa-miR-449a, hsa-miR-449b-5p, hsa-miR-4509, hsa-miR-450a-1-3p, hsa-miR-450b-5p, hsa-miR-4513, hsa-miR-4514, hsa-miR-451a, hsa-miR-452-3p, hsa-miR-452-5p, hsa-miR-4524a-5p, hsa-miR-4524b-5p, hsa-miR-4537, hsa-miR-455-3p, hsa-miR-4638-5p, hsa-miR-4639-5p, hsa-miR-4645-5p, hsa-miR-4646-3p,
hsa-miR-4649-3p, hsa-miR-4656, hsa-miR-4662a-3p, hsa-miR-4662a-5p, hsa-miR-4664-5p, hsa-miR-4667-5p, hsa-miR-4668-3p, hsa-miR-4668-5p, hsa-miR-4671-5p, hsa-miR-4673, hsa-miR-4675, hsa-miR-4676-3p, hsa-miR-4682, hsa-miR-4684-5p, hsa-miR-4691-5p, hsa-miR-4692, hsa-miR-4693-3p, hsa-miR-4699-3p, hsa-miR-4700-5p, hsa-miR-4701-5p, hsa-miR-4707-3p, hsa-miR-4708-3p, hsa-miR-4711-3p, hsa-miR-4722-3p, hsa-miR-4722-5p,
hsa-miR-4723-3p, hsa-miR-4724-5p, hsa-miR-4725-3p, hsa-miR-4727-3p, hsa-miR-4728-5p, hsa-miR-4731-5p, hsa-miR-4733-3p, hsa-miR-4741, hsa-miR-4742-5p, hsa-miR-4744, hsa-miR-4747-5p, hsa-miR-4748, hsa-miR-4752, hsa-miR-4753-3p, hsa-miR-4755-3p, hsa-miR-4755-5p, hsa-miR-4757-5p, hsa-miR-4766-3p, hsa-miR-4767, hsa-miR-4768-5p, hsa-miR-4772-3p, hsa-miR-4778-3p, hsa-miR-4779, hsa-miR-4782-3p, hsa-miR-4789-5p,
hsa-miR-4790-3p, hsa-miR-4793-3p, hsa-miR-4793-5p, hsa-miR-4796-3p, hsa-miR-4797-5p, hsa-miR-4798-5p, hsa-miR-4800-5p, hsa-miR-483-3p, hsa-miR-483-5p, hsa-miR-484, hsa-miR-485-5p, hsa-miR-486-3p, hsa-miR-490-5p, hsa-miR-491-5p, hsa-miR-492, hsa-miR-495-3p, hsa-miR-497-5p, hsa-miR-5000-3p, hsa-miR-5001-5p, hsa-miR-5002-3p, hsa-miR-5002-5p, hsa-miR-5006-3p, hsa-miR-5008-3p, hsa-miR-500a-5p, hsa-miR-501-5p,
hsa-miR-5011-5p, hsa-miR-503-5p, hsa-miR-5047, hsa-miR-505-3p, hsa-miR-507, hsa-miR-5089-5p, hsa-miR-5100, hsa-miR-511-3p, hsa-miR-512-3p, hsa-miR-5193, hsa-miR-5196-3p, hsa-miR-5196-5p, hsa-miR-519d-3p, hsa-miR-520a-3p, hsa-miR-520b-3p, hsa-miR-520c-3p, hsa-miR-520d-3p, hsa-miR-520e-3p, hsa-miR-520g-3p, hsa-miR-520h, hsa-miR-524-3p, hsa-miR-524-5p, hsa-miR-525-3p, hsa-miR-526b-3p, hsa-miR-539-5p,
hsa-miR-544b, hsa-miR-548a-3p, hsa-miR-548aa, hsa-miR-548ac, hsa-miR-548ae-3p, hsa-miR-548ah-3p, hsa-miR-548ah-5p, hsa-miR-548aj-3p, hsa-miR-548am-3p, hsa-miR-548ao-3p, hsa-miR-548ap-3p, hsa-miR-548aq-3p, hsa-miR-548ar-3p, hsa-miR-548at-3p, hsa-miR-548at-5p, hsa-miR-548av-3p, hsa-miR-548ay-3p, hsa-miR-548az-3p, hsa-miR-548az-5p, hsa-miR-548bb-3p, hsa-miR-548c-3p, hsa-miR-548d-3p, hsa-miR-548e-3p, hsa-miR-548e-5p, hsa-miR-548f-3p,
hsa-miR-548h-3p, hsa-miR-548j-3p, hsa-miR-548l, hsa-miR-548n, hsa-miR-548p, hsa-miR-548s, hsa-miR-548t-3p, hsa-miR-548t-5p, hsa-miR-548u, hsa-miR-548x-3p, hsa-miR-548z, hsa-miR-550b-3p, hsa-miR-552-3p, hsa-miR-557, hsa-miR-558, hsa-miR-5580-3p, hsa-miR-5589-5p, hsa-miR-561-3p, hsa-miR-564, hsa-miR-567, hsa-miR-5688, hsa-miR-5692a, hsa-miR-5701, hsa-miR-5702, hsa-miR-571,
hsa-miR-574-5p, hsa-miR-576-5p, hsa-miR-582-5p, hsa-miR-584-3p, hsa-miR-588, hsa-miR-590-3p, hsa-miR-595, hsa-miR-600, hsa-miR-603, hsa-miR-605-3p, hsa-miR-6072, hsa-miR-6086, hsa-miR-6132, hsa-miR-6134, hsa-miR-615-3p, hsa-miR-616-5p, hsa-miR-619-5p, hsa-miR-622, hsa-miR-623, hsa-miR-627-3p, hsa-miR-627-5p, hsa-miR-631, hsa-miR-639, hsa-miR-642a-3p, hsa-miR-642b-3p,
hsa-miR-646, hsa-miR-648, hsa-miR-6499-3p, hsa-miR-6502-5p, hsa-miR-6505-5p, hsa-miR-6506-5p, hsa-miR-6507-3p, hsa-miR-651-3p, hsa-miR-6513-5p, hsa-miR-6514-3p, hsa-miR-6515-3p, hsa-miR-6516-5p, hsa-miR-652-3p, hsa-miR-653-3p, hsa-miR-655-3p, hsa-miR-660-3p, hsa-miR-663a, hsa-miR-665, hsa-miR-670-3p, hsa-miR-6715b-3p, hsa-miR-6715b-5p, hsa-miR-6722-3p, hsa-miR-6727-3p, hsa-miR-6733-5p, hsa-miR-6737-3p,
hsa-miR-6739-3p, hsa-miR-6739-5p, hsa-miR-6741-3p, hsa-miR-6744-3p, hsa-miR-6747-3p, hsa-miR-6749-3p, hsa-miR-6753-5p, hsa-miR-6758-3p, hsa-miR-6758-5p, hsa-miR-6760-3p, hsa-miR-6765-5p, hsa-miR-6766-3p, hsa-miR-6769b-3p, hsa-miR-6770-5p, hsa-miR-6771-3p, hsa-miR-6778-3p, hsa-miR-6779-5p, hsa-miR-6780a-5p, hsa-miR-6780b-5p, hsa-miR-6781-5p, hsa-miR-6783-5p, hsa-miR-6785-5p, hsa-miR-6787-5p, hsa-miR-6788-5p, hsa-miR-6790-3p,
hsa-miR-6791-3p, hsa-miR-6792-3p, hsa-miR-6793-5p, hsa-miR-6796-3p, hsa-miR-6798-5p, hsa-miR-6799-5p, hsa-miR-6806-3p, hsa-miR-6807-5p, hsa-miR-6808-5p, hsa-miR-6809-3p, hsa-miR-6809-5p, hsa-miR-6811-3p, hsa-miR-6814-3p, hsa-miR-6816-5p, hsa-miR-6819-3p, hsa-miR-6820-5p, hsa-miR-6821-3p, hsa-miR-6829-3p, hsa-miR-6829-5p, hsa-miR-6830-5p, hsa-miR-6832-3p, hsa-miR-6833-3p, hsa-miR-6833-5p, hsa-miR-6835-3p, hsa-miR-6836-5p,
hsa-miR-6838-5p, hsa-miR-6840-3p, hsa-miR-6847-3p, hsa-miR-6847-5p, hsa-miR-6851-5p, hsa-miR-6853-5p, hsa-miR-6855-3p, hsa-miR-6856-5p, hsa-miR-6857-3p, hsa-miR-6867-5p, hsa-miR-6868-3p, hsa-miR-6869-5p, hsa-miR-6870-3p, hsa-miR-6872-5p, hsa-miR-6877-3p, hsa-miR-6878-3p, hsa-miR-6880-5p, hsa-miR-6881-3p, hsa-miR-6882-5p, hsa-miR-6883-5p, hsa-miR-6884-5p, hsa-miR-6886-5p, hsa-miR-6890-3p, hsa-miR-6891-3p, hsa-miR-6893-5p,
hsa-miR-6894-3p, hsa-miR-6894-5p, hsa-miR-6895-5p, hsa-miR-7-5p, hsa-miR-7106-5p, hsa-miR-711, hsa-miR-7111-3p, hsa-miR-7112-5p, hsa-miR-7151-3p, hsa-miR-7156-3p, hsa-miR-7156-5p, hsa-miR-7157-3p, hsa-miR-7158-3p, hsa-miR-7159-5p, hsa-miR-7160-5p, hsa-miR-7161-5p, hsa-miR-744-5p, hsa-miR-7515, hsa-miR-762, hsa-miR-765, hsa-miR-7847-3p, hsa-miR-7977, hsa-miR-8059, hsa-miR-8075, hsa-miR-8081,
hsa-miR-8084, hsa-miR-8089, hsa-miR-8485, hsa-miR-877-3p, hsa-miR-877-5p, hsa-miR-887-5p, hsa-miR-889-5p, hsa-miR-891b, hsa-miR-892b, hsa-miR-892c-3p, hsa-miR-9-3p, hsa-miR-9-5p, hsa-miR-92a-3p, hsa-miR-92b-3p, hsa-miR-93-5p, hsa-miR-936, hsa-miR-937-5p, hsa-miR-940, hsa-miR-942-3p, hsa-miR-943, hsa-miR-9500, hsa-miR-98-3p, hsa-miR-98-5p, hsa-miR-99a-5p, hsa-miR-99b-5p

microRNA set: positive regulation of DNA binding (GO:0043388)
